Organism: Homo sapiens
Source: Harmonizome dataset PFOCR Pathway Figure Associations 2024
Set type: pathway
Association: protein-pathway associations extracted from figures in published literature
Measurement: association by literature curation

Genes (8):
AR EGFR EP300 ERBB2 PTK2 SRC STAT3 TP53

Gene set: PMC10551897__F9
SX Components-top 8 Targets-Pathways Network (Green hexagon node shows SX, pink circle nodes show the components, purple rectangle nodes show target genes, orange V-shape nodes show pathways and edges show the interaction between two nodes) (Pathway Figure Optical Character Recognition, )
Study: PMC10551897
Link: https://pfocr.wikipathways.org/figures/PMC10551897__F9.html
